# Z4.aapp

Organism: Caenorhabditis elegans
Source: Alliance of Genome Resources curated wild-type expression

Post-embryonic cell of pedigree Z4.aapp.

Genes expressed here (1):
- lin-12 (lin-12/Notch intracellular domain): (Nematoda Life Stage, in situ reporter) PMID:8647389

Identifier: WBbt:0007741
Parent terms: is a post-embryonic cell
